Organism: Homo sapiens
Source: Orphanet rare diseases and associated genes

Associated genes (5):
- IFT80 (intraflagellar transport 80): disease-causing germline mutation(s), PMID:22791528 PMID:19648123
- WDR35 (WD repeat domain 35): disease-causing germline mutation(s), PMID:21473986 PMID:22791528
- DYNC2I2 (dynein 2 intermediate chain 2): disease-causing germline mutation(s), PMID:24183449
- DYNC2H1 (dynein cytoplasmic 2 heavy chain 1): disease-causing germline mutation(s), PMID:22791528 PMID:19442771
- DYNC2I1 (dynein 2 intermediate chain 1): disease-causing germline mutation(s), PMID:23910462

Disease: Short rib-polydactyly syndrome, Verma-Naumoff type
A rare ciliopathy with major skeletal involvement characterized by short ribs and extremely narrow thorax, severely shortened tubular bones with round metaphyseal ends and lateral spikes, and anomalies of multiple organs such as the heart, kidneys, liver, pancreas, intestine, and genitalia, with occasional occurrence of situs inversus totalis. Cleft lip/palate and polydactyly may also be present. The syndrome is fatal prenatally or in the perinatal period.
Identifier: ORPHA:93271
Parent terms: is a Syndromic anorectal malformation; is a Short rib-polydactyly syndrome
